Organism: Homo sapiens
Source: ChEA3 tissue library, pancreas
Content: genes co-expressed with the factor in samples of this tissue

Co-expressed genes (300):
ZNF468, UBR1, NBAS, ZNF525, ZNF813, ZNF845, DENND4C, MIB1, ASCC3, DMXL1, SRBD1, ZZZ3, SETX, MGA, LIN7C, PAFAH1B2, ZNF252P, ZNF616, ZBTB41, ACOX1, CAND1, WNK3, ZNF816, APPBP2, SPART,
FAM169A, FOCAD, H4C5, WASHC4, SMARCA5, PANK3, SMU1, CDC42, HECTD1, ZNF329, ZNF518B, LRBA, COPB1, SKIC3, NEK4, PTK2, ZNF772, BIRC6, FBXO38, SLC39A9, FBXL4, DCTN5, PARG, IBTK, MAP3K4,
HECW2, H4C4, TMEM184C, MAP2K4, COPB2, ZNF418, ZBTB11, MFAP3, VPS50, ZNF484, ATP7A, COG6, TRAPPC8, ARFGEF1, LNX2, EPB41L5, EIF2AK3, ANKEF1, LNPEP, PCDHAC1, PAPOLG, UBA6, RAP2A, ATP6V1A, RMND5A,
STAM2, ARFGEF2, DDX6, TRPM7, H2BC8, FAM114A2, EXOC6, MAN2A1, CACUL1, EXOC8, DYRK1A, H4C2, PGM3, ZBED6, UBE3A, FNDC3A, ARMH4, ATP10D, RPS6KC1, NSFP1, ZNF124, ZNF322, SYNJ2BP, HEATR5B, TULP4,
ZNF81, GPR180, SPTY2D1, TP53BP1, TMTC3, KANSL1L, ATF2, DPYSL2, ZNF148, ARHGAP5, CDC5L, APAF1, LNPK, ZNF543, RANBP2, EXOC6B, HEATR5A, VPS41, ZNF460, SLC35A5, CLASP2, TRAPPC11, SCAND3, RLIM, EXOC5,
MANBA, SLF2, STAG1, RIMBP3C, ZNF627, GPBP1L1, SRP54, H2BC18, ZNF649, TASOR, PPP4R2, SLC35F5, PTEN, ZNF836, SLC33A1, AZIN1, UBE2W, SMAD4, RAB33B, ZFYVE9, EPS15, BBS9, USP25, SPAST, PBRM1,
ELMOD2, KLHL8, CREB1, GCC1, PPM1K, SYDE2, SMARCAD1, ZNF491, STXBP4, MAN1A2, GSTCD, AL513412.1, VPS8, ZSCAN23, USP47, KLHL9, NCOA4, CDKAL1, EIF4B, DNAJC3, VPS13D, CDK14, ELP3, WDR7, SMAD5,
PIGN, ATL3, TBC1D23, SP4, NUP58, FAM20B, ZDBF2, CSNK1G1, HIPK3, EYA3, ZNF808, SGPL1, VCPIP1, DOCK1, SLAIN1, SEC23B, PIKFYVE, TRIM23, EDEM3, MIER3, SGMS1, GPD2, WDR11, VPS4B, TOR1AIP2,
USO1, SPICE1, RAB3GAP1, TCAIM, KLHL11, UBR2, ATP2B1, ZNF304, H4C16, ZMYM4, RGPD8, ZNF761, HSD17B4, GDI2, ZNF561, SSR3, ENPP1, SDE2, PHTF1, PRKAR1A, ANKRD46, SPOPL, VPS54, HERC1, CTD-2245F17.3,
PPP1R9A, ZNF143, OR4X1, H2BC5, OMA1, GFPT1, LPGAT1, ZFY, ZNF354C, UGT8, ZNF407, ULK4, COG3, DIP2B, STAU2, SENP5, MPDZ, RP1-34B20.21, ANKRD13C, ZFP62, ZNF132, ZBTB10, ZDHHC21, RAPGEF6, GDAP2,
ZSCAN29, STT3B, VIRMA, ICE2, PTAR1, SYNE1, FAM135A, RNF152, ZNF542P, FBXW7, CYP51A1, BTBD10, GRM8, EIF4A2, DOP1A, MSANTD4, MED23, ZFAND4, HLCS, ZNF45, ERCC6L2, RBM23, ZNF701, DMXL2, ZNF229,
GALK2, CTNNB1, SPG11, DNAJC16, CARNMT1, COP1, INPP5F, KAT14, GOLM2, MCM9, APPL1, VN1R6P, MAGT1, ACTR8, KCNB2, KIDINS220, CLCN3, MED13, ZNF180, ARFIP1, RBBP5, FBXL5, NNT, POLR2M, ZNF510

Transcription factor: ZNF28 (zinc finger protein 28)
